Disease: autosomal dominant Robinow syndrome 3
Species: Homo sapiens
Database: GenCC gene-disease validity submissions
Identifier: MONDO:0014819

Genes (1):
- DVL3 (dishevelled segment polarity protein 3): strong (autosomal dominant, Labcorp Genetics (formerly Invitae)) PMID:121302 PMID:19008950; definitive (autosomal dominant, G2P) PMID:26924530; strong (autosomal dominant, PanelApp Australia) PMID:26924530
